# O-acetyl-ADP-ribose deacetylase activity

Organism: Homo sapiens
Source: Gene Ontology annotations
Aspect: molecular function
Evidence codes: IDA direct assay; IEA electronic annotation

Catalysis of the reaction O-acetyl-ADP-ribose + H2O = ADP-ribose + acetate. Removes the acetyl group from either the 2'' or 3'' position of O-acetyl-ADP-ribose.

Genes annotated directly (4):
- MACROD2 (mono-ADP ribosylhydrolase 2): enables, IEA
- MACROD1 (mono-ADP ribosylhydrolase 1): enables, IEA
- ADPRS (ADP-ribosylserine hydrolase): enables, IDA PMID:17075046; IDA PMID:21498885
- OARD1 (O-acyl-ADP-ribose deacylase 1): enables, IDA PMID:21849506; IEA

Identifier: GO:0061463
Parent terms: is a deacetylase activity; is a carboxylic ester hydrolase activity
